Organism: Homo sapiens
Source: Harmonizome dataset Klijn et al., Nat. Biotechnol., 2015 Cell Line Gene Expression Profiles
Set type: cell line
Association: gene-cell line associations by differential expression of gene across cell lines
Measurement: gene expression by RNA-seq

High expression (1639):
OTULIN USP12 TSPAN33 CCDC28B LOC100506544 NECAP2 SLC15A4 RAP2A ZBTB5 VCPIP1 SLC41A1 JADE3 TCTN1 CCDC126 PASK TCFL5 L3MBTL2 TANK LOC283887 DENND4A POC5 TRAFD1 CD83 SNX29 RASGRP3
NFX1 HMGN2P46 PRDM2 NCOA1 RAB3GAP2 UBE2R2 SHLD1 DCAF12 WASF2 IL4R SWAP70 WAS FLJ21408 MACO1 PPP4R4 FMNL3 SLC6A16 EPS15 RFTN1 SYS1 MAP3K8 FYTTD1 MBD2 SMU1 C2orf42
ACTR8 IKBKE-AS1 NDE1 UXT-AS1 RNGTT IGBP1 USP30-AS1 ZNF81 UBE2A LCP1 RAB29 LOC389906 S1PR2 LAPTM5 ELF1 ZNF318 DPH3P1 RPS4X STK4 UPRT SNX11 RPL21 SLC30A4 LOC100130950 BLOC1S6
MYADML2 CFAP57 DRC9 CPNE5 SCIMP KDM4C UVRAG NCF2 ZNF267 NCKAP1L PIKFYVE LOC81691 TMEM120A INTS6 RELB NKRF TRAPPC2 LINC00847 MSL3 MEF2A C3orf38 EFCAB12 ZNF41 BPNT1 TCEANC
LY75-CD302 LOC100508329 ARPC2 TFEB MYL5 DNAJA2 PCED1B ETV7 TEC BCDIN3D-AS1 DNAJA1 COMMD1 ZNF280C PARN HTT IKBKE RP2 UBB TIFA TOPORS ZNF182 CHADL TTC32 CYTH1 LOC284837
COLEC11 CLEC2D ABI1 TTC27 NFKB2 CEP135 SLC25A46 EYA3 SEL1L3 BORCS8-MEF2B AKAP17A WEE1 MEF2B APLF MGAT3 ROCK1P1 KLHL10 MTERF4 GNA12 AFTPH AKAP13 METTL25 JMY RB1 FAS
ZSWIM3 UXT ZNF341 DTNBP1 SERTAD2 FNBP1 CYLD CSTF2 IFI30 ADA NPAT SLC25A5-AS1 BCDIN3D MAPK1IP1L SFT2D1 ARL5A SETDB2 GPR75-ASB3 PRPSAP2 KLRA1P CREBRF BMP2K ELL3 SENP1 PQBP1
MIR922 CREB1 MARF1 ASB3 LDHAL6A SMARCB1 MIR1292 CHMP4A TTC41P CD79A KDM8 LOC653739 LOC100289495 ARID5A RAMAC GSTM1 PKD2L2 HP11026 PRPF40B LOC100505942 TMSB4X NKAPP1 SLX4IP FBXO10 CFAP251
RAP1A TCP11L2 PFKFB1 STEEP1 CDC42SE2 MIP TMED8 LPXN TRMO DAZAP2 RAD51L3-RFFL VRK2 PIAS1 PLGRKT MAP3K20-AS1 ZBTB1 LOC100294145 TRANK1 MOB3C SMAP2 RAB21 TP53TG5 TTPAL ZC3H7A ZBTB14
ZCCHC7 LCMT1 R3HDM4 TINF2 EOLA1 EHMT1 ALG13 MIR4685 LILRB3 CAAP1 PPP1R7 MAT2B RPP25L U2AF1L4 DHTKD1 SLC23A2 CGGBP1 SLC1A1 OTUD5 GLIDR C12orf76 ITSN2 VCPKMT FMO4 DNAJB6
MORN1 ENOX2 RAB8B TRAF1 RASL11A GRHPR SPOPL ZRSR2 STAM2 EBLN3P PAPOLA CTPS2 HLA-DMB MAP3K7CL ZBTB25 LOC100506023 FARS2 EIF1B-AS1 KDM2B GCSAM SLC39A9 PARP11 RFFL SLC25A51 KDM6A
NSUN4 PTRHD1 NFKBID ANKRD44 MFHAS1 FLJ13224 C21orf91-OT1 ASB8 ZNG1E GADD45B SNX8 ZNF805 LOC374443 NFKBIE ZNF561-AS1 PIK3CA LOC100132352 ZC3H10 ACADM EGR2 SATL1 MAP4K2 DMXL1 ZNF581 SUZ12
GATM KLF12 TXLNG STAT6 HLA-L KANK1 PPP4R3B BATF3 DNAH7 NFKB1 PPP5D1P PSMB9 PSMD10 EIF4B NUP88 LCK CD22 APTX ARAF FTX PROX2 EAF2 SETX LPIN1 CPM
PPM1K MOSPD2 PISD RIC1 SERPINB9 TRMT2B TNIP2 EPC1 REL MTMR9 DNAJC14 SEPTIN1 ZNF281 SYNGR2 BICRAL ATG4A VCP ERICH6 ENO4 LRRC28 FUNDC1 HSD17B10 SLC25A19 HDHD2 PCIF1
MOB1A BBS9 ACSF3 CYB561A3 LYRM1 ZNF821 ZFX POLD4 UBAP1 GOT2 ARPC5 ST6GAL1 HLA-DOB HVCN1 MIR3661 RNF113A HUWE1 CUL3 FAM120C CD37 TET3 ASB13 HMG20A VAMP7 ZBTB33
GEMIN8 ZNF671 FAM186B EEPD1 FBXL9P BTNL9 ARMCX6 MEIG1 JPX WWC3 GINS3 CHMP5 CIMAP2 PLAA STX8 ZDHHC21 APOOL IL17RB PPP4R2 MKNK2 CCDC122 SLC43A2 LINC00324 CDCA2 SLC25A5
CMA1 RAB9A KCNRG HCLS1 AKAP19 PHF11 PPP1R9B SLC9A7 TNFSF4 SGPP1 USP9X TAB3 MIR497HG PUM2 SNHG5 IRF7 METTL16 CEP19 LIMD2 CERS4 BRD10 BABAM2-AS1 PCBP2 SMARCA2 TFCP2
CFLAR-AS1 PGM5P2 MIR4263 MOB3A CXCR5 LIMS1 SHMT2 ZNF563 PTAFR SOWAHD MAP4K1 IRF2 PPTC7 FAM53B NDUFA6-DT NBDY PAPOLG CTSS SLC39A11 STAG2 YPEL5 RPS5 SLIT1 TSTD2 LAGE3
ZNF17 SLC38A9 JAK2 CD27 DOCK10 GABARAPL2 COX14 RPS7 PPM1A CACNB4 RAP2C FBXL3 CFP IFIH1 LOC100287329 UIMC1 ZNF543 RNF19B LOC554249 PHF6 BACC1 LHFPL2 WDR48 SLC25A6 NKAP
EIF2S3 QTMAN MTM1 SEPTIN6 ANGPTL6 XIAP LOC100287042 RNF6 ZNF654 BCL2A1 RBBP7 SLC10A3 RAB41 GPATCH11 ST20 PIM2 DNAJC8 CRTC2 N4BP2L1 PTPRCAP ZNF416 CD27-AS1 MRPL42P5 PHACTR1 ATP23
CDK13 TMEM232 CPEB4 ELAC1 NIBAN1 UBOX5-AS1 STAC3 FAM13B TMEM243 RUBCN SEC24B-AS1 WDTC1 RNF111 RABGAP1L YBEY ZXDB YAF2 ICAM1 EIF1 SEMA4A ZNF460 TVP23A IGFLR1 ESR2 LOC730257
DCAF10 RAET1K ZFAND4 BIRC3 GPSM3 LYPLAL1 TMOD1 RINT1 LOC729162 CXorf38 MACROD2 INSIG1 WASHC3 MAP2K2 TAF1B PDE7A OFD1 WDR91 RPSAP9 STX5 IDH1-AS1 RASSF2 TMEM140 IL4I1 UBXN11
CAMKK2 TNFRSF13C HSH2D EFCAB10 FGF7P3 PELI1 AURKAP1 ATP8A1 RAD51B LEKR1 ZNF189 PPP2CA GRB2 STK4-DT KIF9-AS1 KIF24 ZXDA ISCU CFLAR BANP RRAGC TRIM26 ST20-AS1 ALDH5A1 ZNF79
DUSP22 GATAD2B ITPKB EED PUS10 ARMH3 TMEM131L LOC100507250 ELK1 ME2 MYO9A CEP120 TAF1L ALPK1 WIPF1 CCDC22 MIIP CCDC12 RPS9 LOC100653247 NEK8 ANKRD13A ARL13A EDRF1 CRTC3
NLK HDAC1 ZNF275 FLOT2 IL15 HLA-C LRCH1 ATXN10 RMC1 ADO ZNF786 NACA2 TCF4 CCT4 SH3KBP1 DCK LOC283788 SH3BGRL TRMT10A MTMR1 ZNF586 HCST MPC1 GPCPD1 TGIF2
MED12 SLC25A42 GNA13 SP140 MAP2K1 SIRT4 RPS27A USP34 H4C16 ARHGDIB MIR632 ILRUN ANP32AP1 FOXO3B SET LDAH SLC25A33 CLTA MTRF1 EIF2AK3 PUDP STK17B THAP2 RPL10 ZNF143
CAMK1D NAP1L4 RETREG1 CCDC117 LYRM4 MLH1 MYH11 POPDC2 DDX6 RPS23 DUSP2 LOC727896 SRSF10 PSIP1 KLHL24 PPP1R2B CSK VTI1A COX17 TAF4B DRAM2 GK IL13RA1 TIPARP SMIM20
EPM2A WBP4 MT-TD HERPUD1 HSD17B4 TAP1 HPS1 DYM RHEBL1 E2F5 PTPN18 HACL1 TRMT10B PPP2R3B FRG1 ZBTB10 ATP2B1 LOC440600 TESK2 ZMAT3 KCNN1 ELAPOR2 LPP-AS2 PRKAR2A-AS1 ACTR2
LINC01560 ACOX3 UBE2G1 ENTPD1-AS1 PPP1R15A RCL1 ARHGEF26 KCNIP2-AS1 ZNF490 CPSF3 CLCN4 CYFIP2 PCGF5 PAN3 NEK6 SLIRP-OT1 HAUS1 CD274 SERPINE3 NRBF2 TBCC SZRD1 ZFAT-AS1 FBXO48 LSM10
ASH2L TRIP4 DIAPH2 GMIP ABRAXAS2 CCDC171 SHOC2 FAM81A A4GALT KBTBD8 JAZF1 LOC100130172 ITGAL TSG101 PDS5B EFCAB5 C1orf162 GABPA PCNA-AS1 CDC26 SNX2 SUPT20H TTC39C SP110 MED26
ABTB2 TLK2 LOC100129034 PALM2AKAP2 NIM1K ZCCHC10 RBM45 IRF5 DIPK1A AKAP11 TMEM38A SRSF3 NPL PLEKHA8P1 EIF4ENIF1 STAT1 MARCHF8 GNRHR LAT2 LINC01431 SMAD5-AS1 QRSL1 LAP3 DHRSX SIRT1
MRPS31 LGMN PIK3CD PLEKHG1 MTRNR2L1 RBBP9 B9D2 LINC00926 BCL6 SMAD2 OBI1 GGA2 PEX11A CASTOR3P PPP3CC LOC100506476 RFX3 LOC100129534 UBE2J1 HERC1 BLOC1S1 USP6 MCPH1 GCDH CCNG1
DYRK1A PSMB8-AS1 TZMP1 TRIM69 TSLIG3A RPL23AP7 LOC642361 C21orf91 ANXA7 BLOC1S1-RDH5 TBC1D22A TSLIG1 TRAF4 PDK3 ZNF837 PMS2P4 PLCG2 FOXP3 SEC61B ARHGEF3 XPC TCAF2 FBXO38 C10orf143 SPATA24
MTO1 CHFR WHAMM ZNF211 LOC285074 JPH4 LOC407835 HDIP1 ZC3H12C LOC642236 NCOA5 TIMM17B ASXL1 PSME2 UPB1 TERF2 POLR1E RPS6 SLC25A17 CTSH SGO1 SESN2 ULBP1 COMMD6 PMS2P2
RABL2B MYO1G ZBTB43 GPBP1 NRL EDEM1 CCDC162P RFC3 RNF38 CRLF3 POLA1 WARS1 SGTB FOXO1 MAK TIPARP-AS1 NSDHL WASH7P ATP2B1-AS1 MORF4L2-AS1 DENND1B LRRC27 GUSBP4 SNORD125 LYN
CCR10 RYBP GNB5 KPNA3 TNFRSF10A-DT JADE2 MTMR6 RPL10A ATF5 IL23A WDPCP EXOSC3 DNMT1 ATM RPS10 ARL14EP PDE6D TIAM2 LOC100134091 BCL7A KLHDC1 MDS2 SKP1P2 ZFAT MIR4639
DOCK11 STAT2 LGALS9 CHAMP1 NIN HEATR5B UBQLN1 PARP1 SELENOT FANCL AAAS TDRD7 SYNE1 STAG3 IL10RB-DT MIR3653 JAK3 FOXN3 MIR4751 ARPC3 ZBED1 SCARNA9 LOC100128164 IL16 CCDC69
TBC1D25 PRMT9 IZUMO4 MED14 RPL13AP5 ISG20 NATD1 TRAF3 ZNG1A DARS1 ACRBP EEIG1 POU2F2 TOR3A TFIP11 AIP PSMD9 CLN5 SULT1A3 UBE2L6 ARHGAP17 AKIRIN2 NCOA2 DIS3 ANKLE1
KASH5 LOC100506379 CMC4 CNOT6L ZFAND6 SMAP1 ZNF207 COBLL1 MTRNR2L8 CDK14 ZMYM5 CLK4 ATAD2B CCNB2 CTCF TNFAIP8 BFSP2 PAOX IDI2 RPS6KA1 MIR3198-2 SNAPC5 CLIC2 RBM12 SNX12
NT5C1B LTB PLCL2 ZBTB32 SEPSECS-DT EIPR1 AXDND1 LOC642441 ZNF564 PHF8 RDM1 TNFAIP3 LINC01134 NTN1 AMFR PAFAH1B1 RPRD1B UGP2 VCF2 ACSBG2 ZNF815P NT5DC1 RBM26-AS1 THOC2 LSM8
SLC25A38 DCAF17 AP1B1 SIGLEC10 NUDT18 PVRIG GSTM2 LENG1 RINL BBS12 ARHGAP31 ATXN7L1 LOC400927 DOK3 NXT2 LYSMD2 PPP1R27 UBXN1 MYBL2 FRK NBPF11 MYO1D NEMP1 RPAP3 MEX3C
LOC100506551 MIR2110 TP53RK PDCL HIVEP1 SNORA27 PHAX MT-TQ RBM26 UHRF2 SPAST FCMR GSTP1 LOC100507487 ATP5IF1 MTMR4 ATP6V0D1 ARMCX3-AS1 ATOSA IQCB1 BLOC1S5 DDB2 ZNF18 CBLN3 RECQL5
TEKT4P2 BMF CORO1A MT-TI NME6 PSMB8 TRIM22 BACH1 TRAPPC8 FAM76B SINHCAF NONO KCTD9 FIG4 ZNF292 MATN1-AS1 RCC2 MYCBP2 PTK2B ZNF550 PATL2 MIR4667 CHIC2 LOC100506248 LOC728323
TMPRSS6 APOBEC3F UBOX5 RPS15A LOC440028 ZNF674 LNPEP NT5C1B-RDH14 APOL3 CSNK1G3 MDFIC INPP5K EXOG SPATA6L IGIP FBXW7 MIR630 RBMX2 MAP2K4 HNRNPA1L2 ASMTL SOS2 TCEA1 CCDC167 PRIM1
C1QL3 SNORD100 TMEM102 RAB30 MCL1 HELQ SUMO1P3 ANKRD33B LIG4 MCTS1 CCND3 MIR1307 GPLD1 GCHFR LOC400099 SNORA50A CEPT1 ERCC4 RIPK2 PIP4K2A TOB1-AS1 ATP6V1A TP53INP1 LOC100130856 SLC25A53
GMEB1 LRRK1 ZBTB49 ERH C12orf60 ETS1 DDHD1 RHOG MIR564 ZNF75D CLP1 B3GAT2 EPC2 PPP3R1 CTH APOBEC3C SDHAF2 METTL14 STAT4 MAP1LC3B2 HLA-B ATP6V0A2 WDR45 ACAP1 PSME1
SNORA7A GNE MISFA CNDP2 RAC2 NOP14-AS1 ATF1 PABPC4 USP27X FAM171B GAB3 MTCP1 HHAT RRAGB ACACB FIP1L1 RIOK3 ARID5B HCP5 UBAC2-AS1 FCHSD2 DCTN2 GABPB1 GPD1 ZNF286B
CD72 HS2ST1 TSLIG2 KCNIP2 PABIR3 DGKD CFAP43 SNX17 NUDT7 USP11 PLEKHF2 SMIM45 HSCB KCNC4 FSD1L LOC100288842 CLEC4A TPI1P2 ZNF763 C19orf38 GABARAP ZNF174 CENPM PPM1L AFMID
YJU2 FBRS TP73 MIR4315-1 WDR44 SEC23B NAGK SGF29 MBD4 GRAMD1C THG1L PPFIBP2 RAD17 ITGAM ZNF430 LARP4 NUFIP1 GRK3 MARCKSL1 DCAF13P3 ELL SNORD46 ARHGAP19-SLIT1 HCCS RAD9B
FLJ44635 BTG2 ANKEF1 NBAS IRF9 RBBP4 CDADC1 CDC37L1 INTS6-AS1 UBTD2 NOP53 ZNF641 TLR9 PRKD3 MARS1 MAP3K14-AS1 SUGT1P3 AK9 IMP4 SPDYE3 TNIP1 UBALD2 STS IDH3G TICAM2
TRNAU1AP TUT7 LOC100506804 PA2G4P4 HAPSTR1 DCPH1 KCNN3 MBNL3 SLC35A5 UBL7-DT PNRC1 ASMTL-AS1 ARHGEF7 MIR4426 BORCS6 STX7 USP42 RPL23AP82 SLC12A2-DT MCUB SNORD59B FLVCR2 RAB3GAP1 DDX39A SLC15A3
MAP1LC3B SMAD1 LOC732360 RPGR RPL36A-HNRNPH2 EIF1B TYK2 INPP5B OSBPL11 ANP32CP MIR423 FBXO43 KCTD18 RBM15 TRAF3IP2-AS1 FAM117A NUS1 EIF3F CGRRF1 LOC100289561 DENND3 RPS28 CATIP SLC46A3 ALOX12B
RPL27A PBDC1 TNKS2-DT TNFRSF14 NAPA-AS1 NOP14 GTF3A FAABTP GTF2IRD2P1 RPL6 KLRG1 DOK1 CSNK2A3 TDG UBAP2 TSR2 LINC02901 ABCB7 TMPPE PIM1 C8orf44 MGAT2 PLCXD1 SP1 LOC100507291
ELK4 CAMK2B UQCRBP1 USP49 CYREN RHCE ZDBF2 SPDYA ZNF740 BCAS4 TP53 NAT1 FUBP1 LOC646626 NGLY1 ENTPD3-AS1 ICAM3 RDH14 RGS20 MSH6 HELB RPLP1 SYCE1L IKBKG ZSCAN2
DNAJB7 TSGA10 FAM228B ERI1 RTN4IP1 GPKOW STK10 ZNF775 BACH2 NEDD1 SYN1 HNRNPH2 MARCHF7 LOC100505870 RSPH9 NFKBIA MX2 MEI1 MAST2 EOLA2 FAF1 TAF8 PEX16 CREM RNF5P1
RND1 LOC399491 RASGRP4 IFT70B TBCEL RNF122 NAP1L1 GALT INTS9 DCP2 TMEM185A TMEM123 SCAF11 CAPN11 CTNNBL1 PRDM15 PAXIP1-AS2 LYL1 LOC100507412 UBE2D2 RPGRIP1 PIK3IP1 CD99P1 PROSER1 LRRC37BP1
ING3 F8 MEN1 PLRG1 SYF2 TIGAR LOC100287015 TRIM13 UCP2 TBL1X LOC100506302 CARINH VPS33A GSTZ1 LAS1L TBC1D10C RHOF HECA ZRANB3 UBA1 SYNGR3 ADORA2A DNAJC15 ADPRM FDXACB1
EPS15L1 NFYC-AS1 AKAP5 CASP3 TRIM34 USP38 LOC100652758 HERC3 MRTFA MX1 OAS2 CBR4 NAF1 LACC1 KRABD5 YARS1 TENT2 DMAC1 AGBL3 FRG1BP MPV17 SNORA66 SS18 MGC72080 PIK3AP1
TRAPPC6A IKZF5 EEA1 SNORD50A PLEKHA3 DENND2D LOC100506083 LOC100129215 PIBF1 EHD1 VOPP1 POLR1D PSMB10 DDX18 RFESD GPN1 WDR25 PRKAG1 RAB6B BRWD3 MIR4271 SH2B2 NR6A1 MGME1 ZFYVE1
ZNF101 PRDM1 SMG1P1 NSUN3 AARS1 RASGRP1 DET1 DDIT3 RABEP1 TMEM116 RPL3 SLC25A14 CHURC1 CDS2 ZSCAN16 PMS2P3 TRIM68 FAM107B CCDC28A NLRC3 MATN1 MED4 RANGRF TIAL1 SARS1
DLEU2 TBC1D12 SMC1A SLC71A3P TRIM52-AS1 ZNF644 ZNF718 VARS2 VMA22 TLR1 USP27X-DT LOC100506922 RAB33B QARS LOC100506538 ATG2B CSRNP1 RPIA ZBED5-AS1 SORL1 KANSL2 ARHGAP45 MSL2 UBE2D3 TBC1D15
IRF1 LRCH3 TTC9C GTF2E1 HAUS8 GPALPP1 CARS1 RCHY1 ZNF57 FBXO8 RNASEK-C17orf49 METTL21A SLC7A7 DNAI7 PCNA LOC100507002 EIF2D RRM2B STK38L STIM2 TREX1 NOX1 TCF3 RAB8A SPRING1
RAD51C ADORA2A-AS1 ZNF26 STARD7-AS1 KICS2 MIF4GD RFX5 DTX3L MLANA KRCC1 SEPSECS CHDH GTF2A1 PAN3-AS1 KBTBD3 DUSP11 ESD COX15 HSPBAP1 RPS26 PRICKLE3 NF1 FAM76A MRAP ZNF296
SOCS4 BTG1 ZNF185 BCOR AGAP2 RILPL2 SART3 USP4 EIF2S2 NRF1 WASHC1 TSNARE1 ITGB7 MEGF11 KCTD20 APOL4 RPS27 PHF3 PRKCE SARNP LOC100506844 PRKRA RPS14 NUBP1 FDFT1
FES ARID2 GCC2 PAXIP1 LINC03040 CLINT1 TCEANC2 IFNAR2 RUMY4 SEC14L1 C9orf72 MIR1204 C2 ZBTB44 A1BG POMP KDM5C ST20-MTHFS CDK19 PMS2P5 AP1AR ABLIM1 LYSMD3 PJA1 SNORD59A
PAQR8 KRABD4 RIBC1 DENND4C SYNC MIER3 PGLS RGS10 CNOT10 ZNF100 ZNF140 STK17A RPS10P7 RAB4B

Set: KARPAS-1106P
cell line derived from lymph node (Klijn et al., Nat. Biotechnol., 2015)
